# MMP19

Organism: Homo sapiens
Source: miEAA, NPInter mature

microRNAs (20):
- hsa-miR-1278
- hsa-miR-130a-3p
- hsa-miR-130b-3p
- hsa-miR-144-3p
- hsa-miR-16-1-3p
- hsa-miR-17-3p
- hsa-miR-214-3p
- hsa-miR-301a-3p
- hsa-miR-301b-3p
- hsa-miR-320a-3p
- hsa-miR-320b
- hsa-miR-320c
- hsa-miR-320d
- hsa-miR-409-3p
- hsa-miR-4269
- hsa-miR-4295
- hsa-miR-4297
- hsa-miR-4429
- hsa-miR-454-3p
- hsa-miR-491-3p
